Organism: Danio rerio
Source: Alliance of Genome Resources disease annotations
Evidence codes: IEA electronic annotation

Associated genes (1):
- kdm4b (lysine demethylase 4B): implicated via orthology, IEA based on KDM4B (Hsa)

Disease: autosomal dominant intellectual developmental disorder 65
An autosomal dominant intellectual developmental disorder characterized by delayed motor and speech acquisition, variably impaired intellectual development, and behavioral abnormalities that has material basis in heterozygous mutation in the KDM4B gene on chromosome 19p13.
Identifier: DOID:0061038
Synonyms: autosomal dominant mental retardation 65; MRD65
Parent terms: is a autosomal dominant intellectual developmental disorder
